Organism: Rattus norvegicus
Source: Rat Genome Database disease ontology annotations
Evidence codes: IEP expression pattern; ISO sequence orthology

Genes annotated directly (5):
- Defb4 (defensin beta 4): ISO PMID:11934727
- Braf (B-Raf proto-oncogene, serine/threonine kinase): ISO from CTD PMID:24859340
- Defb5 (defensin beta 5): ISO PMID:11934727
- Defb1 (defensin beta 1): ISO PMID:11934727
- Ctnnb1 (catenin beta 1): IEP PMID:17259108

Disease: Mandibular Neoplasms
Tumors or cancer of the MANDIBLE.
Identifier: DOID:9005446
Synonyms: mandibular neoplasm; neoplasm of mandible
Parent terms: is a Jaw Neoplasms; is a Mandibular Diseases
